Set: GOBP_TUBULIN_DEACETYLATION
Species: Homo sapiens
Database: MSigDB 2026.2.Hs, GO biological process
Description: tubulin deacetylation
Exact source: GO:0090042

Members (17):
- BEX4 (brain expressed X-linked 4)
- DR1 (down-regulator of transcription 1)
- EP300 (EP300 lysine acetyltransferase)
- FLNA (filamin A)
- FRY (FRY microtubule binding protein)
- HDAC6 (histone deacetylase 6)
- KAT14 (lysine acetyltransferase 14)
- KAT2A (lysine acetyltransferase 2A)
- MBIP (MAP3K12 binding inhibitory protein 1)
- SGF29 (SAGA complex associated factor 29)
- SIRT2 (sirtuin 2)
- TADA2A (transcriptional adaptor 2A)
- TADA3 (transcriptional adaptor 3)
- TPPP (tubulin polymerization promoting protein)
- WDR5 (WD repeat domain 5)
- YEATS2 (YEATS domain containing 2)
- ZZZ3 (zinc finger ZZ-type containing 3)
